# CHEMBL257643

Organism: Homo sapiens
Source: DSigDB
Evidence: Therapeutic Target Database

Inhibitor (5):
CHRM5 CHRM2 CHRM1 CHRM4 CHRM3
